# P-TEFb complex

Organism: Drosophila melanogaster
Source: Gene Ontology annotations
Aspect: cellular component
Evidence codes: IPI physical interaction

A dimeric positive transcription elongation factor complex b that comprises a cyclin-dependent kinase containing the catalytic subunit, Cdk9, and a regulatory subunit, cyclin T.

Genes annotated directly (2):
- Cdk9 (Cyclin-dependent kinase 9): part of, IPI with Cdk9 PMID:9593731
- CycT (Cyclin T): part of, IPI with Cdk9 PMID:9593731

Identifier: GO:0070691
Parent terms: is a cyclin/CDK positive transcription elongation factor complex
